Organism: Rattus norvegicus
Source: Alliance of Genome Resources disease annotations
Evidence codes: IEA electronic annotation

Associated genes (1):
- Gdf5 (growth differentiation factor 5): implicated via orthology, IEA based on GDF5 (Hsa)

Disease: developmental dysplasia of the hip 1
A developmental dysplasia of the hip that is characterized by a shallow hip socket and that has material basis in variation in the chromosomal region 13q22.
Identifier: DOID:0060931
Synonyms: DDH1
Parent terms: is a autosomal dominant disease; is a developmental dysplasia of the hip
